# 2-Furaldehyde

Organism: Homo sapiens
Source: DSigDB
Evidence: text mining of abstracts

Genes named with it (5):
- AKR1B1 (aldo-keto reductase family 1 member B): PMID 23941546, 22081946, 21526390, 21526389, 22311646, 22226197
- CFB (complement factor B): PMID 23987376, 23939662, 23411004, 22616648, 23819973
- DECR1 (2,4-dienoyl-CoA reductase 1): PMID 21421300, 24839212, 20131081, 24341320, 20525870, 23409974
- HSD17B6 (hydroxysteroid 17-beta dehydrogenase 6): PMID 23941546, 20363622, 21685167, 22311646, 21106074, 21106074
- NDUFA5 (NADH:ubiquinone oxidoreductase subunit A5): PMID 24839212, 22081946, 23475631, 21526389, 20131081, 24341320
